Disease: Siddiqi syndrome
Species: Homo sapiens
Database: Alliance of Genome Resources disease annotations
Description: A lipid storage disease that is characterized by global developmental delay, early-onset progressive sensorineural hearing impairment, regression of motor skills, dystonia, poor overall growth, and low body mass index and that has material basis in homozygous or compound heterozygous mutation in the FITM2 gene on chromosome 20q13.
Identifier: DOID:0081273
Synonyms: deafness, dystonia, developmental delay, and poor growth; FITM2-RELATED CONDITION; SIDDIS
Parent terms: is a dystonia; is a Growth Disorders; is a Developmental Disabilities; is a Deafness; is a lipid storage disease
Evidence codes: IAGP association of genotype and phenotype; IEA electronic annotation

Associated genes (2):
- FITM1 (fat storage inducing transmembrane protein 1): implicated via orthology, IEA based on Fitm (Dme)
- FITM2 (fat storage inducing transmembrane protein 2): implicated via orthology, IEA based on Fitm (Dme) | implicated, IAGP
